Organism: Caenorhabditis elegans
Source: TF2DNA, genes with a predicted binding site upstream (part 4 of 6)

Predicted targets, continued:
tmem-231, Y22D7AL.3, srz-23, srg-31, F31F6.2, C35A11.3, T20H12.1, Y76B12C.3, fbxa-3, F13G3.6, B0524.6, F47B3.5, F13H10.1, srd-18, rnf-5, idpp-5, lin-1, F13B6.3, gclm-1, T05B4.8, F22E5.6, mab-7, nhr-283, spp-20, prdx-2,
nhr-280, F46F5.15, daf-9, C17H11.5, gst-2, szy-2, F25E5.8, VB0393L.2, unc-57, C30F12.4, nyn-2, pqn-13, C18F10.2, fbxb-5, trp-4, B0222.11, C36E6.8, F10C2.5, txt-4, clec-79, T10E9.1, C08F8.3, Y23H5B.5, Y48G1C.6, Y82E9BR.10,
pole-2, srlf-37, srh-179, F02C9.2, M02D8.2, ZC581.3, Y45F10D.7, T18D3.9, Y9C9A.5, E02C12.8, srbc-33, agt-1, C15A11.7, T08G5.15, F10E9.10, slc-36.3, C31H1.7, ttr-4, T28F4.1, F46H5.5, Y71G12B.18, str-156, emc-5, F58H7.1, ZK632.10,
Y57G11C.14, osm-12, dnj-2, F34H10.2, T25G12.3, srbc-76, fbxc-23, slc-28.2, mct-5, Y71G12A.4, ZK742.6, rpn-5, F18A11.3, haps-1, mter-4, Y39A1A.2, K08D10.10, odr-7, C56G2.5, Y57G11C.5, cnp-3, dyf-19, R07B7.9, Y50D4B.7, gtf-2H4,
srh-193, B0244.7, sre-6, T02G6.4, scl-11, zipt-2.1, bath-9, srh-287, H38K22.7, C52A11.3, F58G1.3, C52E4.12, grl-6, R01E6.5, cyn-9, glr-8, mob-3, Y106G6D.8, Y37H2A.18, Y50F7A.2, R06B9.5, cpar-1, ipla-6, Y26G10.4, srxa-5,
qars-1, srlf-6, Y40H7A.10, Y20F4.8, mpst-5, srlf-14, lurp-1, ceh-12, srh-214, dsh-2, rpn-3, Y105E8A.11, T11F9.7, Y116A8C.37, ergi-3, eat-4, C29F5.1, spe-46, glo-4, srg-21, D1081.3, famh-161, str-99, twf-2, W02D9.9,
sru-28, sut-2, F25B3.4, R08D7.4, srz-94, str-148, psr-1, R102.3, prx-13, nuo-1, flp-20, T28C6.10, ogdh-1, btb-2, nhx-4, spp-25, sca-1, Y116A8B.1, snrp-200, nssp-4, T13H5.8, C27A7.8, K11H3.8, nssp-22, ZC487.3,
spt-16, kbp-5, cyp-42A1, gbf-1, T23F2.5, C35E7.2, fld-1, B0507.5, K03D7.8, C15C6.1, Y46G5A.29, T28A11.2, dhc-3, str-122, Y40B1B.7, lbp-5, F13A2.1, F35H12.1, lin-29, swt-4, C52B9.10, vha-14, glrx-22, B0205.1, henn-1,
Y71A12B.15, klp-10, oac-30, spe-38, C15C6.3, Y46G5A.28, Y46D2A.2, W04G3.10, Y60A9A.1, dhhc-7, ift-74, irld-60, npr-8, pugs-6, tsct-2, F19C7.4, irld-40, dmsr-11, ubc-23, T16G1.18, C39F7.5, T20D4.13, ZC101.1, lgc-14, skr-17,
rbm-7, him-17, crn-4, C54G4.2, F47B10.4, T25F10.3, F10C1.9, C17E4.20, cyn-2, pifk-1B, F33D11.1, srh-182, skr-18, cutl-29, R03H10.5, C42C1.12, sbds-1, set-8, K09H11.5, kgb-1, C54F6.5, cyk-4, R09D1.14, T07D3.4, dhp-2,
H05L14.2, popl-1, allo-1, C40C9.4, pfut-1, F07H5.7, W06D11.3, Y14H12A.2, R52.4, peli-1, W05F2.8, srx-29, Y47G7B.2, H05C05.3, irld-43, ZK1321.4, pho-11, nspg-8, cwp-2, R08A2.1, flp-8, srx-6, F11F1.8, T27F6.10, Y53F4B.51,
K12B6.9, ZC518.4, sec-61.G, T24H7.2, C09G1.2, ZK616.2, npr-29, prx-1, C50F7.5, K08F4.12, ceh-48, Y59H11AM.4, magi-1, lbp-1, C25F9.13, C15F1.8, nhr-95, zhp-4, C10B5.3, lin-17, K08B4.5, nlf-1, srh-174, R07E3.7, R07H5.9,
piga-1, ZK185.2, unc-34, W07B8.3, viro-2, clc-14, srz-82, mec-8, F56G4.7, hda-1, F34H10.3, ZK856.14, F07B10.7, 21ur-15364, xrep-4, ZK353.5, pgap-1, Y105E8A.24, tmem-138, srxa-7, T09E8.4, snt-2, sra-26, mtch-1, strm-1,
ZK84.4, ndub-7, clec-252, K08D8.9, gly-20, ghi-1, coa-6, cox-11, Y65A5A.24, H35B03.1, F35F10.5, K07C5.13, mks-1, F45D11.14, mig-13, F10G7.12, sdha-1, F38C2.7, bah-1, W09B7.2, wdr-5.2, nssp-52, B0432.8, gpx-2, rpl-4,
T23F11.4, W08A12.3, daf-36, C40A11.8, mig-1, hut-1, F54E2.4, srz-76, C35D10.10, C03B1.10, hsp-12.1, K09C6.8, tads-1, sea-1, nhr-136, R10D12.15, skr-16, srw-138, ceh-81, R10F2.4, srh-78, srh-228, C49C3.21, C56E6.9, sri-50,
F26F4.2, fipr-5, C29H12.2, alh-3, col-52, srx-118, plpp-1.3, srw-127, abf-5, F28H1.4, ceh-8, C04B4.5, fsn-1, T04A6.1, str-138, Y39B6A.9, zer-1, srw-66, Y75B8A.18, ver-4, ari-1.2, fbxb-11, cdc-25.3, F12A10.6, C29A12.6,
srw-63, T04B2.7, cdk-12, acr-18, txdc-17, C50D2.6, ncl-1, rde-8, hil-4, F57G12.1, fbxa-108, T23F6.5, F01G12.18, tbx-8, cdr-3, srab-8, fat-1, Y52B11A.12, rhr-2, T20D4.8, cdk-4, msp-49, hst-6, F09G8.7, fkh-6,
slcr-46.3, rap-1, lec-6, nhr-94, C18D11.9, npp-4, F43C11.1, F16G10.8, glr-3, R03G8.4, Y47G6A.5, rab-28, ddp-1, kap-1, unc-75, R01E6.7, C34C6.10, Y37F4.5, tag-307, cpt-3, C54G4.3, T10F2.5, aman-3, aptf-3, nhr-71,
sri-17, srbc-57, clec-78, W03G11.2, C35A5.3, nhr-234, Y23H5B.12, Y62H9A.1, srh-41, npr-40, Y116F11B.13, twk-49, nhr-119, Y43F8C.9, isp-1, eif-3.F, svh-11, T23G7.2, K04C2.7, scl-10, F16F9.3, srt-39, zhp-2, lact-5, M176.10,
apm-1, col-104, irld-1, K09H11.6, Y53F4B.9, F49E2.5, atp-3, shc-3, Y59E9AR.1, Y47H9C.8, suds-3, mbf-1, str-205, gldi-3, syp-1, C06A5.8, rplp-2.1, F35C11.4, cror-1, hrg-10, set-9, Y64G10A.1, tram-1, pdp-1, aat-5,
Y18D10A.3, BE10.3, W05H7.1, Y54G2A.16, F26F2.5, Y9C2UA.2, skpo-1, B0563.8, col-180, T05H4.4, Y73C8C.3, cbn-1, F32D8.7, F39G3.4, F46F5.13, ceh-44, cest-24, nsph-2, Y73C8B.3, fbxa-140, ZK285.2, ttr-29, dli-1, kin-3, C08H9.16,
srh-39, abf-4, T05A12.4, clc-6, ucr-2.3, Y45F10C.1, spe-4, R102.4, ZK546.4, fbxc-39, F30A10.9, ZC443.4, clh-4, T05H10.4, fut-6, cki-1, ift-43, K10D3.8, mtcu-1, F40G9.8, B0207.6, F20B6.4, F26G5.1, nrde-3, W05H9.4,
gadr-3, ndua-13, F58D12.3, W03C9.5, mec-3, scvp-1, fzo-1, T09A5.5, T24D5.4, W02H5.9, hrg-1, fbxb-42, grl-1, vhl-1, mdh-2, yif-1, C53D6.8, ZK546.5, gtf-2F2, F58B3.6, usp-39, C05C10.5, H03A11.2, C16E9.1, F01G10.4,
C01G12.3, C10G11.1, F49F1.14, cyp-35A4, ccch-3, tcer-1, cdh-9, klc-2, ent-3, Y16B4A.2, sdc-3, tasp-1, Y39A3B.1, rom-1, unc-95, Y49E10.30, tsp-12, eat-18, R06A10.5, Y105C5B.18, R08C7.5, gtnt-8, F44G4.1, mrps-5, Y41E3.19,
set-22, Y57A10C.11, F56C11.3, T04D3.5, vsra-1, nhr-229, K05G3.1, Y43D4A.4, srd-34, srd-46, fbxa-202, srh-82, C25G6.3, F47B7.6, pqn-80, F20B6.7, irld-16, pals-36, cutl-5, B0507.6, gana-1, C38H2.3, fbxa-19, unc-50, math-3,
srx-119, F49D11.4, nhr-125, T04C12.1, gly-1, C30A5.4, Y73F8A.26, Y8A9A.4, nssp-78, srw-72, K11H12.11, F27D9.7, ugtp-1, col-20, exos-2, F20G4.2, M01B2.13, F30A10.14, Y54G2A.21, C40H1.7, B0563.7, gpx-1, irk-1, shl-1, ZK856.7,
ckb-3, Y54G2A.20, F26F2.10, C18H9.5, Y73C8C.8, F17B5.6, mtig-1, hrg-4, F22B3.5, gpcp-2, Y39E4B.11, M7.12, faah-4, F26F2.2, nmy-1, R08B4.3, nspd-4, F58G1.9, T02H6.5, ugt-34, srz-29, srh-300, 21ur-13395, ric-3, C54F6.12,
daf-38, C08G5.6, C25E10.12, dpy-2, T24H7.8, mctp-1, Y39B6A.18, C30G12.4, Y62F5A.10, dbd-19, tex-2, Y53C12A.10, F22E5.2, nssp-42, nlp-35, lact-4, sra-11, pei-1, R12E2.7, eak-6, cest-5.1, nssp-64, Y14H12A.1, comt-4, npp-13,
W08G11.5, F02D10.3, K08F4.3, F45D3.3, gnrr-6, gei-4, adr-2, rgba-1, fbxa-149, unc-25, aars-1, ctg-2, F28C10.3, scl-12, F56D2.3, F36H12.3, srx-33, F59B2.12, clec-247, C31G12.3, C50E3.12, egas-3, R04B3.1, rom-5, F10E7.3,
W09G12.8, T25D3.3, abu-14, cyn-8, srh-5, F40G12.6, F48F5.6, H14N18.4, C25A11.1, coq-3, serp-1.2, oac-50, tax-2, R09A8.1, W03D8.11, C07F11.2, pgp-10, R119.5, phat-8, mog-4, gtnt-23, R193.2, fbxa-73, herc-1, F43C1.7,
C30H6.5, btb-1, Y69A2AL.2, rbpl-1, nssp-1, M110.3, F55F10.1, fbxb-90, clec-80, ZK484.7, R08E5.4, Y9D1A.1, mttu-1, F46G11.6, Y39A3CL.4, Y54G2A.10, aaim-1, F58H1.8, fbxa-189, srj-25, gna-1, fip-3, C50E3.2, slc-25A26, Y48B6A.5,
thoc-5, F18E9.3, Y116A8A.6, asns-1, ahr-1, ptr-12, C08D8.1, T08E11.8, C18H7.4, snx-1, F21E9.6, Y54E5A.8, srx-86, srbc-42, VY35H6BL.2, 21ur-14652, cyp-13A12, prp-9, rab-11.1, spch-2, F56C4.1, rga-4, C53B4.2, F23F1.2, F53G2.1,
hxk-1, drd-1, Y46G5A.18, F33D4.4, his-68, ftt-2, F18H3.1, clec-114, zim-3, T22B2.3, srh-37, str-41, nas-24, F09F7.5, rei-2, sucg-1, srh-192, rfc-3, inx-14, orc-2, F37A8.1, ugt-33, asps-1, C56A3.4, chil-11,
tbx-11, srh-195, C33G8.2, trhr-1, comt-5, ZC239.16, catp-6, F34D10.9, ril-2, C14C10.1, ZC250.4, srg-22, Y57G11C.1142, F10E9.3, F42H10.2, acs-22, T02G5.3, Y38E10A.1, gcy-35, F10G7.9, plr-1, txt-17, sri-31, ubc-26, srw-139,
F42A9.6, ran-3, T02C5.1, F10E7.5, F46C3.6, nucb-1, srw-59, eif-2alpha, fbxb-119, ntl-9, ccm-3, C35E7.11, mif-4, Y50D4B.1, scl-19, sql-1, T03D3.5, srh-210, fbxl-3, aakg-1, F26A1.14, rpb-11, comp-1, xnd-1, Y71G12B.32,
bgnt-1.3, Y73B6BL.12, btb-3, srw-7, T26E4.4, F21G4.3, unc-36, gur-4, lrch-1, R09H10.6, K08D10.11, W04C9.5, F27D9.4, F25B5.5, ttm-2, F59A1.13, hmg-6, T26E4.7, nas-10, Y66D12A.3, M04B2.7, C09B8.4, Y71F9B.13, Y105C5A.1285, Y47G6A.9,
rde-11, F26A3.4, nssp-91, T19C3.4, coq-4, ephx-1, ZK218.3, pals-29, F55A11.8, rps-7, C55H1.1, fipr-10, F13E9.16, nhr-213, F40C5.2, col-76, nhr-62, tmem-107, F55A12.5, mam-1, B0303.7, oac-11, col-132, M02D8.7, teg-1,
clec-144, hst-1, ugt-25, ilys-6, K08C9.2, F57G12.2, idpp-13, rps-11, nlp-69, sru-1, Y48G8AL.7, Y38H6C.23, Y47G6A.7, ZC334.7, nssp-16, K01A12.2, F14D2.14, F11F1.1, C39B10.1, lep-2, cdc-5L, try-5, F42F12.4, F54H12.2, F56A8.8,
C28H8.8, enu-3.6, cutc-1, unc-87, Y50D7A.13, F37A8.5, C56E10.3, F37C12.18, scl-2, Y102A5C.27, hsp-1, mbug-1, E03G2.1, gck-4, C50D2.7, C13A2.7, str-254, snb-5, tomm-20, H20J04.1, tbx-39, ZK622.5, F29D10.2, nlp-64, srp-1,
C42D8.9, Y39A1A.21, dhfr-1, nrd-1, gtnt-5, T16H12.3, idpb-4, C34C12.9, chdh-1, C06E2.9, got-1.1, F35H12.7, cat-6, fath-1, cpna-2, F21C3.6, R12E2.13, sra-32, snrp-40.2, metl-5, ZC412.3, nssp-66, ntl-2.1, str-69, F36A4.11,
Y111B2A.12, nhl-2, npax-3, gtf-2H2C, fbxb-49, Y53C12A.11, srtx-1, str-247, F48C1.6, slfl-4, C41D11.9, C13A2.4, srh-299, iglr-3, thn-1, W04G5.4, B0361.9, Y37H2A.12, alh-6, gpr-1, F57C12.2, let-92, F43G9.21, ufd-1, F53E4.1,
Y73E7A.8, srw-89, M163.7, srg-13, ceh-22, nhr-20, C46E10.2, nhr-86, T08A9.13, sma-4, T22B7.7, T24D1.3, sec-62, F47G3.3, sta-2, gpa-1, F07C6.4, nhr-262, gid-2, txdc-9, nssp-23, F48E3.9, C43H6.6, F31B9.4, acs-13,
kca-1, ets-7, dpff-1, lec-7, myo-6, dmsr-3, C24D10.2, srw-23, srp-7, utp-20, T09D3.8, enri-2, str-43, glp-4, C15H11.10, srh-200, csp-2, clc-31, F56A4.11, gcy-8, K11E4.1, bgnt-1.8, srz-20, psd-1, F43G9.8,
epac-1, ref-2, rbm-17, pqe-1, F41C3.6, Y57E12AL.2, srd-8, W03C9.2, act-1, crld-1, ZK218.11, Y108F1.5, Y116A8C.24, T28F2.1, F46G10.1, sec-61.B, srlf-32, C17G10.1, fbxa-44, R166.2, ZK512.7, C34D4.2, E04F6.12, rhy-1, rabi-1,
srx-39, C09D4.4, lnp-1, H31B20.1, grwd-1, sre-21, H25K10.1, T02B11.9, glrx-5, R07B1.5, T23B3.2, H32C10.1, hmt-1, ZC239.17, W06F12.3, F15H9.1, tap-1, Y105C5B.9, dod-6, Y43C5B.2, Y43F8A.2, bath-24, ZK622.4, mca-3, srbc-59,
Y47G6A.29, daf-14, C02G6.3, K08C9.6, pals-6, cec-2, ajm-1, W01B6.5, clec-108, nduf-7, str-47, Y27F2A.9, R06F6.12, srx-5, cutl-4, K09H9.7, ZC190.5, ugt-35, T06F4.3, qua-1, suro-1, ceh-17, F55A11.6, fbxa-103, tin-44,
F16F9.4, Y102A5C.4, C49G7.12, F59A3.8, npp-19, srd-43, maco-1, F34D10.4, sdz-15, F54D5.23, nhr-231, T02G6.11, Y19D10B.4, sri-2, ZK849.6, usp28, F10A3.4, K03B8.4, K02E7.4, ptr-20, T04F3.1, Y105E8A.21, C31C9.6, Y116A8C.43, K02F6.3,
M04D5.1, C55C3.2, T06D10.3, Y110A2AM.1, ubc-24, cepr-104.3, npr-44, ins-11, pptr-2, Y51H4A.8, F36H2.6, ZK1010.2, glb-26, C39D10.5, mis-12, gras-1, glr-1, Y43H11AL.1, nhr-175, fbxa-46, Y38H6C.25, osm-10, mihp-1, nspb-8, ZK353.4,
B0250.7, Y46D2A.3, F07F6.2, C30G7.5, C29F9.8, Y51A2A.16, Y46G5A.34, T07A5.7, anmt-2, T26C11.4, hil-3, mcm-7, C27A7.5, egl-20, C07B5.6, ztf-26, F35E8.9, epg-6, emg-1, pqn-22, spp-5, rme-4, spp-19, nlp-26, far-4,
nhr-158, sfxn-1.2, gob-1, Y40C7B.4, F58B4.6, R12C12.9, ugt-66, F28H6.4, clp-1, clec-129, srg-1, ZC190.10, F53H2.1, srbc-75, fbxb-62, F47C12.1, nhr-127, afmd-1, K03B8.14, F58D5.6, irld-13, Y22D7AL.15, hil-6, R09F10.8, Y54G2A.38,
clec-227, F42A9.3, hpo-13, nhr-266, fbxa-91, afmd-2, ugt-8, bca-1, C47A10.12, ints-13, C32D5.8, set-11, nas-21, chil-13, mct-2, gur-5, nssp-70, tpp-2, ptr-5, lron-7, F46A8.3, F21A9.1, syx-6, ech-9, nep-3,
F56C11.5, Y40H7A.3, F32H2.8, C25H3.3, T20D3.6, BAH-4, F54D10.9, C34B4.5, C15F1.1, F59A3.13, gcy-18, R05A10.2, spe-27, srx-41, dhc-4, nra-1, T08G3.7, F55H2.5, C06A12.3, C04F5.8, T02H6.3, F56D6.12, cic-1, toe-1, srt-31,
usp-5, symk-1, F10G7.10, fbxb-12, daf-4, fozi-1, ctf-8, T12B5.15, C11E4.8, D1086.8, tofu-7, 2RSSE.2, aptf-4, gon-1, smo-1, gcn-2, syx-17, dlc-2, Y116F11A.3, unc-53, trx-2, F54F2.7, msh-6, cln-3.1, Y61A9LA.4,
hse-5, C50F4.6, AC8.10, fbxa-137, rabr-3, mtx-1, hen-1, clec-54, pals-24, twnk-1, ZK867.2, pid-2, nspd-9, ceh-99, R13A1.1, col-145, R09E10.6, F36H9.2, C09E7.8, abf-2, srd-20, msp-19, ncr-2, tag-342, fbxb-37,
K10G4.5, W05G11.2, F59F5.5, Y26D4A.5, glh-2, nlp-23, txt-14, dao-4, ZK686.6, zag-1, T27C5.12, tsp-3, spot-1, F11C1.7, C06H5.8, dnj-18, F54C8.7, Y116A8A.4, scd-2, F39B2.5, Y50D7A.10, B0564.9, cyh-1, aff-1, clk-1,
ugt-4, nmy-3, math-31, M01B12.4, nhr-197, cest-31, B0391.3, F39H2.3, cyp-34A6, acdh-4, F22B3.10, C05G5.5, Y53G8AM.4, col-41, K01D12.7, bcmo-2, moa-2, clec-179, gtnt-43, B0019.2, tbc-11, nish-1, srh-304, F58E6.5, H12D21.9,
K09E9.4, F56A8.5, frpr-21, era-1, F55C9.11, irld-59, F15A4.10, air-2, F49E2.2, F14H3.14, F59F3.6, srsx-27, K02G10.5, hex-2, F23F1.6, srh-295, K09C4.7, glb-5, glb-30, Y37E11B.5, F27B3.5, rde-3, C50H2.5, bcl-7, ZC328.5,
arx-3, H14E04.4, mnk-1, F40F8.1, asg-2, R10E11.9, pept-1, csc-1, C07D8.6, srh-59, luc-7L3, T22E5.6, Y37E11AL.4, ufc-1, ndub-3, Y32G9A.5, ZK973.11, cest-17, M116.1, ivph-3, T22F3.11, chil-24, axl-1, T20B12.4, F35F10.4,
pgp-7, F14H3.3, aex-6, pqn-91, cylc-1, ttc-37, ZC239.14, T24D5.2, C29E4.10, dlst-1, Y39B6A.69, cyp-13A2, B0001.2, clec-173, R04B3.2, Y71F9AR.4, rml-4, C16D9.6, C04G6.4, W01B6.4, Y13C8A.2, ech-4, C05B5.16, mask-1, let-268,
F59A1.15, rrf-3, dagl-2, M02H5.8, T24D8.6, Y47H10A.2, F52D2.12, F44E7.4, clec-56, best-1, clip-1, C33E10.5, cca-1, T28A8.4, C14B1.3, ZK945.4, kcnl-4, clec-233, nep-4, glr-6, nyn-1, T28B11.1, T28H10.2, srx-73, nssp-84,
C39B5.6, Y17G7B.19, sst-20, K11E4.6, M01G12.6, C28A5.1, F15D4.4, comt-3, F09C6.16, Y116F11B.6, txt-5, mrpl-11, F32H2.6, col-177, egl-9, C05D12.4, gst-8, F55F10.3, ccct-1, K03B4.8, clec-4, T14B4.9, F37B4.14, cpg-4, F53F1.4,
lgc-28, idpp-1, cysl-1, K05F6.10, C46A5.6, sdz-3, C25A1.16, spr-5, Y37H2C.1, R05C11.4, glb-28, ceh-7, oac-16, ZK686.5, fbl-1, F07C6.2, npr-32, srw-15, srx-58, gldi-7, mutd-1, bud-13, F56A8.9, pph-1, C54C6.11,
glna-2, W01C8.5, E02C12.9, Y56A3A.28, nhr-169, M28.9, pas-7, ddb-1, col-140, rexd-1, cyp-35B1, tpst-1, chil-2, clec-196, soem-1, best-13, Y37E11AL.3, Y20C6A.4, D2045.7, eya-1, erh-1, Y116A8A.150, samp-1, C50C3.1, Y104H12D.2,
ZK1307.7, C33D3.4, F49E11.8, Y73E7A.6, fbxb-61, C02F5.10, C31H2.14, Y52E8A.1, mys-1, F32G8.3, klp-19, clec-185, ttr-23, cogc-2, R10E4.1, H27M09.5, M176.4, dnc-6, arx-5, T25B9.11, sre-49, ssp-16, mgl-2, B0554.7, T22F7.4,
dod-24, C24F3.2, rpsa-1, sol-1, C45G9.9, ZC250.2, Y54G2A.18, ZC247.1, sams-3, lipl-4, srb-12, ZK1307.8, fbxb-18, Y69A2AR.23, swt-6, vps-26, Y18H1A.11, F09G8.5, try-4, hst-2, R155.4, Y50D4C.2, inx-19, K01A2.5, srab-18,
zhit-1, fbxb-86, irg-4, srxa-1, srab-10, K08D10.13, rdl-1, kin-31, deps-1, F59A6.11, glr-7, srw-10, lgc-23, T23F6.2, rtkn-1, nspe-7, trpp-11, C32H11.3, asp-7, Y48G10A.6, hum-10, fbxa-143, gst-44, asp-3, srd-38,
F49D11.11, mpz-4, slc-17.8, lelo-2, dbd-2, degl-1, Y106G6A.4, irld-21, T23E1.1, metl-13, C55B7.3, F27D4.7, sru-16, F55G1.15, mrpl-4, F14D7.9, xol-1, T19D12.5, srxa-8, F38B7.2, png-1, sma-6, wht-5, Y73C8B.5, C29E4.15,
K08D9.5, srh-213, W02B8.1, W06D11.2, grl-11, cest-2.3, bed-3, hrpk-1, K10H10.4, fbxc-16, klc-1, sdz-30, K11G9.5, gcp-2.3, gtnt-57, best-11, ssb-1, ckr-1, nssp-71, snf-2, T13F2.2, mig-23, K07E8.7, bgal-1, nol-16,
gly-8, hrpl-1, ndx-3, maea-1, F20G2.1, tgs-1, F52G2.3, T26H8.5, R74.8, ani-3, ZC53.4, fbxb-40, ZK1127.5, srg-7, vap-2, ssp-28, pisy-1, dgs-1, K09C4.10, nlp-22, K07H8.9, tag-229, sra-34, Y27F2A.8, ZK381.58,
Y116F11B.8, sec-15, Y34B4A.10, hcp-2, rbf-1, C34H4.1, scav-6, fbxa-47, srh-137, pcyt-1, rps-14, T01H3.3, fbxa-133, C07A9.13, srz-24, C29F3.3, clec-29, F23F1.4, polq-1, F57B1.5, K08B4.7, Y119C1B.1, mdf-1, lgc-57, idpp-4,
F17H10.2, fbxa-26, nspg-7.2, Y55F3AM.5, col-43, cwn-1, F54H12.8, srbc-8, ZK1240.8, F46F3.3, srbc-79, F28B1.2, clx-1, F38E1.10, ZK1248.4, skr-2, C18H7.11, F23C8.13, frm-8, cng-2, Y82E9BR.18, gcna-1, F30H5.5, C34F11.8, Y53F4B.62,
F19B2.5, otub-1, sma-5, T28F2.2, Y71G12B.38, M151.1, F52E1.5, ccdc-47, unc-93, F56C3.8, T08B1.1, gtnt-22, K09C4.9, F28B3.1, R02F11.3, C45E5.1, gtnt-45, apb-1, dhcr-24, K02F6.6, plag-15, pmk-2, ercc-1, F55H2.8, slc-25A18.1,
dph-1, trm-61A, nhr-206, srh-138, C41G7.15, Y57A10A.31, erd-2.2, R05G6.5, inpp-4B, Y53C10A.6, tag-138, npp-22, srd-7, sel-15, cyp-33C3, Y51B9A.5, F25E2.2, din-1, K11D2.1, T13F2.4, T16G12.7, C27H5.2, C18H7.10, Y47G6A.33, fbxa-185,
cpt-5, apg-1, ZK418.10, coh-1, srr-2, C10A4.6, ppcd-1, C14B1.2, cct-6, srsx-24, C05D12.5, ZC239.13, ZK354.9, frk-1, str-182, C17H12.6, Y69A2AR.32, F46G10.2, clec-111, M03B6.1, T11G6.4, pro-2, Y69H2.9, srj-50, eakr-1,
nhr-198, mab-31, yars-1, ddx-17, slc-17.1, F58D12.5, W04G5.7, T26E4.9, glb-21, har-2, F54D12.10, K12C11.7, F56H6.7, cey-1, msp-10, irld-19, wbp-4, F01D5.3, ccf-1, elpc-4, C31E10.1, cyp-33D3, tftc-3, F54B11.5, F55C12.4,
atat-2, ncs-3, math-30, cyc-1, nas-9, Y92H12BL.5, cfim-1, fat-4, K08F9.3, srh-19, K02E11.4, srh-207, ndub-11, F31B9.2, AH9.4, ttr-35, nssp-2, prx-2, pam-1, pbo-1, ndx-1, F49D11.2, F46C8.8, F56A4.10, eakr-2,
rbm-5, ZK945.6, mup-2, srh-115, Y38H6C.20, C48B4.7, srt-26, pus-1, fbxa-192, T14B4.3, F56C9.10, nape-1, F22B5.6, ZK930.5, T06G6.6, T10B10.8, T01D3.6, rsp-5, srr-3, txt-3, cec-4, madf-5, let-754, trmt-10A, col-182,
nhr-164, prx-10, B0280.11, F52H2.15, rpn-6.2, fbp-1, syg-2, C45G7.4, str-134, spe-5, F07G6.5, meg-1, F16B12.6, rab-19, atgp-1, C25G4.2, nssp-87, H35B03.2, mrpl-49, ttyh-1, aakg-4, ndx-4, Y71H2AM.25, ile-1, str-253,
twk-5, cosa-1, nhr-100, F52E1.14, C11G10.2, unc-96, ets-10, ubc-18, Y54E10A.13, nlp-82, W03F9.2, T05F1.2, htz-1, nhr-88, gtf-2H1, pals-16, W08A12.2, lys-2, Y4C6B.4, C45E5.3, srh-303, Y48G1BL.7, eif-3.I, B0228.9, B0001.4,
E02H4.6, abts-2, ctsa-3.2, C09D4.6, spig-6, F59B2.9, R151.8, srj-13, nphp-4, Y53C12A.6, C07E3.10, M01G12.2, nlp-88, lin-23, syx-5, K01A12.3, dmsr-5, C16C4.1, T27D12.6, F44E2.4, math-23, T28C12.1, ran-5, F43G9.13, ZK180.5,
T08G2.2, K08E7.8, ins-30, T08B6.1, K09D9.9, Y45F10D.2, R10D12.8, phat-1, pmt-1, rer-1, T25D1.3, eif-2Bepsilon, F32B4.8, Y40H4A.2, mix-1, cct-3, cdh-10, Y95D11A.3, F28B12.1, Y59A8B.26, srz-85, Y79H2A.4, slc-30A9, ftr-1, T26E3.4,
clc-1, Y71G12B.13, cnc-3, C49F5.8, srab-6, F09E5.12, folr-1, F08D12.2, F13C5.3, nol-10, his-39, K01B6.4, fbxa-40, Y51H7C.13, ZC404.1, fbxa-203, hpa-2, etc-1, C47D12.4, K07F5.12, ath-1, srab-14, nlp-40, C11G6.2, lido-9,
lmd-1, npr-12, K09C6.10, brp-1, C53B7.3, F49E12.10, dpm-3, hrde-4, F22E5.9, nlp-13, Y37B11A.3, ZK1320.7, gon-4, ZK938.10, C02B10.4, skih-2, cpg-3, ant-1.3, F26F4.12, T14E8.2, lurp-2, fbxb-48, tag-180, srv-19, F19G12.3,
C08F1.11, Y73B3A.9, clec-18, irld-36, C53A5.9, hrpf-2, K12H6.7, wshc-5, Y62F5A.9, F19B2.7, nst-1, R02E12.4, acbp-5, srh-128, C54C6.7, ida-1, C32D5.11, set-18, metl-9, clec-186, F40A3.1, tra-3, dpyd-1, ztf-27, tli-1,
F25B4.7, C01G10.10, T04F8.8, srbc-38, Y55B1AR.4, F36D1.9, mks-3, F07H5.10, nlp-34, F40A3.2, mex-6, cnc-10, C32B5.6, C09B9.85, T20B12.3, Y38C1AB.7, cyp-34A7, F59B1.8, Y105E8B.9, K05F1.1, F32D8.5, ufl-1, M142.5, C25E10.5, F49F1.11,
hpo-25, pugs-3, F56D6.11, sprr-1, abu-10, srbc-67, srbc-78, chil-18, T16H12.1, sri-13, gtnt-50, pyk-1, nfs-1, hrg-9, F14E5.8, ilc-17.1, nhr-84, ZK470.2, Y116A8A.7, F49C12.2, snrp-40.1, F59F5.4, dhs-21, citk-1, atg-4.1,
cyp-33C5, laf-1, Y37D8A.26, C01B4.7, F20E11.5, nep-5, clec-104, C08F1.8, Y22D7AL.6, vha-3, ins-28, C47E12.11, ttr-53, F13A2.2, txt-6, lelo-4, pmp-3, B0207.9, M57.1, F44E5.2, pqn-79, srp-2, fbxc-12, gid-1, mrps-18.C,
F56H1.10, cpr-3, R11H6.2, T08G3.6, oac-14, nep-16, sms-3, F14D7.2, C50F2.2, F26F4.6, lron-8, C08F1.10, lit-1, C25E10.13, sna-1, T01D1.8, nhr-177, reps-1, fkb-6, W04E12.4, T19C9.8, nssp-46, ints-8, K08D8.11, fbxc-7,
mtre-1, syx-4, F56D2.2, Y43F8C.6, tpra-1, mboa-6, dys-1, tin-10, dcs-1, Y105C5B.20, vps-20, C17D12.3, T05C3.6, C40H1.8, lsy-22, Y43C5A.2, F26A3.7, str-163, W06A7.4, K09F5.4, C34D4.10, AH10.4, Y54G2A.24, daf-11, R03D7.15,
C04E6.7, gcy-6, K03H9.3, scbp-2, Y54F10AM.8, del-4, T15D6.8, ptr-13, C11H1.7, npp-11, C31B8.12, srh-274, fbxa-172, Y79H2A.2, nhr-103, eef-1G, fbxa-201, srx-89, mdt-15, C45H4.18, phat-4, W03D8.8, obr-1, lact-8, fbxa-13,
srm-5, Y75B8A.6, fbxa-85, Y6E2A.4, nmur-2, clec-47, clec-145, srx-95, lys-10, F41H10.12, nhr-6, srw-31, sipa-1, orc-5, F41B5.1, such-1, T20D4.9, srh-194, fhip-1, bath-29, C30H6.12, T20B5.2, sri-39, unc-6, clec-94,
mec-19, exc-7, dnc-4, D2092.4, M04G7.1, glb-10, F54D10.5, iscu-1, pro-3, srsx-13, pigc-1, lmtr-2, Y53F4B.43, gtnt-41, nhr-178, unc-119, cdr-4, Y53F4B.19, F15B9.8, sru-3, cth-1, Y45F3A.1, clec-188, dpy-9, C47D12.2,
F46C8.1, C27C7.5, ZC132.8, clec-150, str-143, cct-8, flp-23, pbs-6, lips-10, C34H4.5, srw-8, F11E6.10, C24H12.10, frpr-8, eri-9, Y53C12B.1, nars-1, hrg-5, dhs-13, C18D4.8, snb-2, C25A6.1, T08G11.2, ced-4, clec-190,
ZC395.11, Y57G7A.2, str-129, tbx-36, M05B5.3, aakb-2, lgc-40, C10E2.1, aco-2, lron-11, T07A5.1, tofu-5, lst-1, Y32H12A.7, sul-2, K01C8.2, B0432.11, F54D5.4, Y46C8AL.11, cpz-2, Y111B2A.21, mrpl-37, C24H12.8, T02D1.8, nduf-6,
Y60A3A.16, ZK355.3, inos-1, K11D12.7, T23G11.7, lge-1, oac-4, fbxa-31, moc-6, srj-18, msp-32, T25D1.1, arl-1, M03F8.7, C11D2.3, F53A3.1, egas-1, spe-8, T01G1.2, T28A11.19, C15B12.9, str-115, ets-5, nape-2, F17C8.9,
cox-7C, fbxc-33, cpx-1, W04A8.3, adss-1, magu-3, T08G5.8, srw-67, let-607, T28A11.4, F39F10.4, Y53G8AR.5, Y53F4B.17, T22D1.17, M05B5.1, pat-4, srh-237, ttc-7, fbxb-24, R09E10.1, C23H4.6, T03G6.3, K06A1.2, F12A10.1, F58F9.1,
Y58A7A.4, C08B11.9, ZK662.5, H06I04.5, K01F9.2, F47B8.2, grl-31, Y60C6A.2, clc-19, ebp-1, str-174, W09D6.5, drp-1, T13C5.2, F13A7.14, Y39A1A.10, znf-598, F56D2.5, F33H2.2, nep-8, C45E1.5, ssp-34, Y61A9LA.10, srbc-82, K02E10.5,
F38H4.6, col-142, ZK105.11, affl-2, C18A11.6, C53A5.17, R06C7.6, col-14, moe-3, F36G9.13, fbxa-12, ipla-5, Y66D12A.21, Y92H12BR.3, srbc-3, linc-29, arrd-23, T27A10.2, Y116A8C.44, R08C7.8, gsto-1, fbxc-17, srh-130, ztf-14, dcar-1,
rnst-2, F13D12.8, T03F6.10, DH11.2, mltn-13, taf-13, nhr-69, str-125, H20J04.4, F28C1.3, C01B10.9, lec-2, cdt-1, unc-89, F40F9.3, Y7A5A.9, sftd-3, C17B7.4, dhs-22, Y73F8A.23, Y9C9A.8, nhx-3, swan-1, nlp-16, clc-20,
B0416.7, Y19D10B.6, C26B2.2, Y45F10C.6, nuo-3, grsp-2, ins-18, C29F9.2, Y38F2AR.6, C27D6.11, F59A3.12, srd-29, dpy-31, msp-50, F45G2.8, M04F3.2, fbxa-81, cka-2, F35E8.13, rpap-3, tomm-7, F28E10.1, linc-114, algn-7, F01D5.8,
rab-11.2, C25F9.5, phf-34, mct-6, Y17G7B.3, lact-2, C29G2.1, C13G5.2, CD4.1, tag-72, cest-3, snap-1, sdz-31, F43C11.2, sru-4, T09A5.14, spe-45, cest-27, T09A5.4, C33D9.8, rab-3, ZK899.6, cyp-33C6, insc-1, comt-2,
Y52B11A.4, F21D9.2, rpl-21, cest-19, F11G11.4, mans-2, lbp-4, T12B3.2, F35E2.1, sec-24.1, cutl-24, eef-1A.1, nas-32, nuaf-5, F58A6.9, T19C4.1, fipr-7, ZK1240.3, C37E2.3, dnbp-1, W02D7.6, T08B2.3, tmed-4, syx-3, T26E4.3,
F16G10.10, ZK666.4, zzz-1, clec-226, Y75B8A.19, C17H11.4, Y66A7A.9, C16H3.3, H02F09.2, bath-13, str-245, ZK262.4, srab-20, irld-29, B0035.18, F58F6.5, K10H10.6, nhr-192, F13G3.10, nlp-58, sqv-4, B0496.2, max-1, ZC443.7, nhr-154,
hgap-1, rack-1, rps-19, rps-10, Y39B6A.37, coh-4, sre-45, rcq-5, copb-1, T05C1.3, C28G1.6, R11H6.4, str-39, str-223, F44E2.8, srd-71, F36H1.11, cht-2, nep-21, C25F9.11, clec-184, B0025.5, Y76B12C.6, Y65B4A.4, acr-5,
Y41C4A.12, srw-141, nhr-149, oac-41, cest-34, sri-1, T27E7.9, eaf-1, T21D9.2, C08E3.14, vps-51, prx-14, clr-1, srxa-11, K09H11.4, B0310.3, hpo-8, rpt-3, uroc-1, C28C12.1, Y62E10A.3, F21G4.5, T05H4.11, B0513.4, cpg-2,
srv-31, tre-4, Y102A11A.3, spe-42, chaf-1, asp-12, C46G7.2, F26A1.8, F14H3.12, T02G6.1, Y64G10A.2, lgc-51, C05D9.3, gbas-1, F55H12.7, clec-210, srw-129, Y116F11B.2, sid-2, T25D3.4, F26H11.4, fbxa-89, srh-186, M116.5, R05G9.5,
pgap-3, nex-2, Y39G8B.10, srbc-49, C16A3.2, srg-11, fbxa-100, Y73C8C.12, srt-38, spin-3, Y45G12B.2, F32D1.3, ZC581.7, F44D12.8, ZK1248.15, F47B8.18, C33G3.4, F13D12.10, mrp-8, ifd-1, snpc-3.1, hlh-2, ubc-12, M01D7.9, grl-4,
seld-1, C09G9.1, B0507.8, F54D5.17, fcmt-1, mfsd-13.1, F20E11.17, F16G10.9, F53G12.9, srt-64, F10G8.9, glo-2, Y41E3.8, fbxa-120, dnj-21, hmp-1, Y71G12B.25, rad-54.B, frpr-19, srd-40, F46C3.2, sptf-1, atg-18, K08C7.7, C10E2.2,
arf-1, C53A5.16, best-14, M01G12.5, irld-61, rig-5, C02E7.10, haf-8, inx-22, F35F11.2, srh-105, nssp-34, C27B7.6, sun-1, ZK1290.14, C17C3.11, gldc-1, Y87G2A.2, eri-6, nuo-5, Y43F8C.23, grd-2, cest-7, znf-236, Y45G12C.6,
F08A7.1, nas-16, aho-3, unc-83, ins-5, lipl-7, str-63, T06E6.1, srg-69, mev-1, ddx-23, F13H10.5, F18A1.1, praf-3, F22H10.4, nsun-2, fbxc-52, pro-1, nssp-68, srx-65, cyp-25A4, srd-33, F26F2.3, K08D8.2, F07C3.16,
ntl-4, sago-1, cat-2, K05F1.9, F23H11.4, Y53F4B.23, enee-1, ZK1053.1, nssp-45, nssp-48, twk-33, F25E5.16, fbxa-138, metl-18, M03B6.4, T26G10.9, C05C12.4, R05F9.7, spsb-2, Y105C5A.1273, spp-14, Y51A2B.6, picd-1, str-199, F58G11.4,
T04A11.5, F47C12.8, irld-24, exoc-7, gst-5, Y38C1AB.3, ugt-31, alg-4, srd-73, sph-1, mom-4, lin-35, C53B4.3, F40A3.6, C26H9A.3, ubr-1, fdgt-2, K08D12.3, natc-1, T24D5.1, ZK105.6, vha-18, npl-4.2, skpt-1, srh-100,
nssp-61, hlb-1, F23C8.7, chil-21, hot-5, arf-6, T01D1.5, col-39, C17H11.6, clec-248, C04A2.15, R10E9.3, try-9, gcy-28, ptr-10, F56F11.2, eif-3.H, gldi-2, K03H9.1, klp-12, Y54G2A.57, clc-5, rps-27A, dyf-4, T26C11.8,
srt-24, CC8.2, col-139, frpr-13, nkb-3, daf-7, Y48C3A.5, T28H10.1, W10D9.3, M01G12.10, T07H3.7, B0025.4, ppm-2, inx-9, garr-1, skr-13, micu-1, pole-4, Y67A10A.11, fbxa-215, wah-1, Y37D8A.6, frm-10, acs-7, C08G5.1,
octr-1, nhr-98, gro-1, F08D12.3, T12A7.2, nssp-43, F17B5.1, mrpl-21, F56D6.6, clec-163, cct-1, srbc-21, phip-1, arx-4, ins-36, cyp-35C1, Y48G1BM.6, C29F9.12, ZK524.4, ifc-2, jmjd-1.2, C14E2.11, chil-1, ubc-9, srx-122,
R08D7.7, T22D1.3, K02E7.11, clh-6, F26D2.16, C02B8.6, sru-35, srh-257, F11C7.6, C35A5.11, imb-1, Y38H6C.8, C29F9.5, lpr-2, srh-27, clec-266, fbxb-114, idpp-14, ins-25, B0252.1, art-1, C43D7.8, lact-1, srw-13, C14E2.5,
E01B7.2, srz-12, rpap-2, col-85, F22E5.17, T27E4.1, Y71H2AM.14, K11H12.1, F23A7.5, Y80D4G.1, skat-1, tac-1, pxmp-4, D1046.16, F52H2.1, Y56A3A.22, C26F1.1, H25P19.1, riok-3, Y42A5A.1, T23G11.10, C13A2.11, tent-5, itx-1, sre-27,
ndx-8, npp-20, Y62E10A.20, C23F12.3, C34B2.11, ergi-2, glct-6, bath-25, C50F4.16, fbxa-98, unc-85, fbxa-72, Y45F10D.15, Y54G11A.1, T22C8.4, F49C12.12, pat-9, ZK643.2, K01A2.9, inpp-1, tat-2, clp-4, col-68, B0303.14, etfb-1,
ung-1, gtnt-58, srbc-44, F11D5.1, Y39B6A.27, rhr-1, ztf-13, Y39A3A.2, T04A11.1, brc-2, F41C3.11, nlp-30, Y46G5A.20, R08F11.7, C05E11.2, C49C3.9, nasp-2, Y39G8B.1, T07C4.12, F46F2.5, Y73C8B.2, 21ur-14258, D1044.5, Y27F2A.6, F40G12.5,
F57C2.5, hop-1, rol-6, acl-13, W07A12.4, fbxb-57, ppgn-1, ruvb-2, sre-38, cyp-14A5, Y39B6A.3, F25H9.7, Y102E9.6, eif-3.D, Y51H4A.938, cdc-25.2, dmsr-16, rpn-1, K07F5.7, srw-54, col-152, zeel-1, ZC53.2, nhr-10, npr-21

Transcription factor: hmg-12 (High mobility group protein hmg-12)
